Organism: Homo sapiens
Source: Human Phenotype Ontology gene annotations

Genes with this phenotype in their diseases (3):
- CAV3 (caveolin 3): Distal myopathy, Tateyama type (ORPHA:488650, occasional)
- FBN2 (fibrillin 2): congenital contractural arachnodactyly (OMIM:121050)
- PMP22 (peripheral myelin protein 22): Charcot-Marie-Tooth disease type 1E (ORPHA:90658, frequent)

Phenotype: Calf muscle hypoplasia
Underdevelopment of the muscuklature of the calf.
Identifier: HP:0008962
Synonyms: Hypoplastic calf muscles; Underdeveloped calf muscles
Parent terms: is a Abnormal calf musculature morphology; is a Hypoplasia of the musculature
